GO term: galanin-activated signaling pathway
Species: Canis lupus familiaris
Database: Gene Ontology annotations
Description: The series of molecular signals generated as a consequence of the peptide neurotransmitter galanin binding to a cell surface receptor.
Identifier: GO:0090663
Synonyms: galanin-activated signalling pathway
Parent terms: is a neuropeptide signaling pathway
Aspect: biological process
Evidence codes: IBA biological aspect of ancestor; IEA electronic annotation

Genes annotated directly (2):
- GALR2 (galanin receptor 2): involved in, IBA; IEA
- GALR3 (galanin receptor 3): involved in, IBA; IEA
